microRNA set: ZZEF1
Species: Homo sapiens
Database: miEAA, NPInter mature

microRNAs (13):
- hsa-miR-125a-3p
- hsa-miR-1289
- hsa-miR-16-1-3p
- hsa-miR-302a-3p
- hsa-miR-302b-3p
- hsa-miR-302c-3p
- hsa-miR-302d-3p
- hsa-miR-302e
- hsa-miR-372-3p
- hsa-miR-373-3p
- hsa-miR-520a-3p
- hsa-miR-589-3p
- hsa-miR-615-3p
